sister chromatid segregation
Macaca mulatta, Gene Ontology annotations

The cell cycle process in which sister chromatids are organized and then physically separated and apportioned to two or more sets.

Identifier: GO:0000819
Parent terms: is a chromosome organization; is a nuclear chromosome segregation
Child terms with annotated genes: mitotic sister chromatid segregation (124); sister chromatid biorientation (4)
Aspect: biological process
Evidence codes: IBA biological aspect of ancestor; IEA electronic annotation

Genes annotated directly (3):
- TOP2A (DNA topoisomerase II alpha): involved in, IBA
- TOP2B (DNA topoisomerase II beta): involved in, IBA
- LATS1 (large tumor suppressor kinase 1): involved in, IEA

Further genes annotated to more specific terms (125):
CHMP7, A0A1D5QK65, NCAPG2, BECN1, KIFC1, KIF11, CCDC66, CHMP2A, SMC3, CHMP1B, KIF2C, SPAG5, CHMP4A, DCTN2, KIF4A, KIF3B, MAD1L1, CLASP2, NCAPD2, TTN, SKA3, AURKB, KIF18B, KNTC1, PIBF1,
TPX2, CHMP4B, SMC4, KIF4B, NUSAP1, ZW10, KNSTRN, SKA2, CLASP1, NIPBL, KATNB1, NSL1, NCAPD3, PLK1, PSRC1, MISP, RB1, ARHGEF10, VPS4A, NUP62, SMC2, BOD1, CHMP2B, PHF13, STAG2,
EML4, CENPE, EML3, SKA1, CHMP6, CHMP4C, KANSL1, SNTB2, KIF14, CDT1, MAP9, NDC80, CHMP3, AKAP8, H3Y1, A0A5F8A6J7, ABRAXAS2, NCAPH, RACGAP1, KIF23, ANKRD53, CEP192, ABRAXAS1, SPICE1, KANSL3,
SOX7, WRAP73, CUL3, CCNB1, CCDC61, PRC1, WAPL, CENPI, DIS3L2, PRICKLE1, ESPL1, CHMP5, MIS12, KPNB1, CDCA8, UHRF1, MZT1, VPS4B, NCAPG, CENPC, RRS1, LSM14A, NUF2, CHAMP1, CENPA,
H3-3B, TM9SF1, TTK, ZWINT, ZNF207, AKAP8L, INO80, KIF2A, RANGRF, CDC23, RHOA, MAPRE1, TEX14, CHEK2, KIF22, SMC1A, NUDC, RAB11A, KIF18A, SPDL1, STAG1, TUBG2, GOLGA2, AAAS, NCAPH2
